intermediate uveitis
Xenopus laevis, Alliance of Genome Resources disease annotations

Inflammation of the pars plana, ciliary body, and adjacent structures.

Identifier: DOID:12732
Synonyms: chronic cyclitis; peripheral uveoretinitis
Parent terms: is a uveitis
Evidence codes: IEA electronic annotation

Associated genes (6):
- ccr2.L (chemokine (C-C motif) receptor 2 L homeolog): implicated via orthology, IEA based on CCR2 (Hsa)
- ccr2.S (chemokine (C-C motif) receptor 2 S homeolog): implicated via orthology, IEA based on CCR2 (Hsa)
- il10.L (interleukin 10 L homeolog): marker via orthology, IEA based on IL10 (Hsa)
- il10.S (interleukin 10 S homeolog): marker via orthology, IEA based on IL10 (Hsa)
- tnf.L (tumor necrosis factor L homeolog): implicated via orthology, IEA based on TNF (Hsa)
- tnf.S (tumor necrosis factor S homeolog): implicated via orthology, IEA based on TNF (Hsa)
